UFD1-NPL4 complex
Sus scrofa, Gene Ontology annotations

A dimeric protein complex that contains the co-factors for the ATPase VCP/p97 (Cdc48p in budding yeast). In mammals, this complex consists of UFD1L (UFD1) and NPLOC4 (NPL4). In budding yeast, the complex is a dimer of Ufd1p and Npl4p.

Identifier: GO:0036501
Synonyms: Npl4p-Ufd1p complex; Ufd1-Npl4 binary complex; Ufd1-Npl4 cofactor complex; Ufd1/Npl4 complex; UFD1L-NPLOC4 complex
Parent terms: is a protein-containing complex; part of cytoplasm
Aspect: cellular component
Evidence codes: IEA electronic annotation

Genes annotated directly (2):
- NPLOC4 (NPL4 homolog, ubiquitin recognition factor): part of, IEA
- UFD1 (ubiquitin recognition factor in ER associated degradation 1): part of, IEA
